Organism: Macaca mulatta
Source: Gene Ontology annotations
Aspect: molecular function
Evidence codes: IBA biological aspect of ancestor; IEA electronic annotation

Genes annotated directly (2):
- FCGR3: enables, IEA
- FCER1G: enables, IBA; IEA

Further genes annotated to more specific terms (2):
FCER1A, FCER2

GO term: IgE receptor activity
Combining with an immunoglobulin of the IgE isotype via the Fc region, and transmitting the signal from one side of the membrane to the other to initiate a change in cell activity.
Identifier: GO:0019767
Parent terms: is a immunoglobulin receptor activity
Child terms with annotated genes: high-affinity IgE receptor activity (1); low-affinity IgE receptor activity (1)
